Effector T(Teff) cell, Lung, Lung Adenocarcinoma
Homo sapiens, CellMarker 2.0

Cell Ontology: CL:0000911
Papers: Single-cell RNA sequencing reveals the multi-cellular ecosystem in different radiological components of pulmonary part-solid nodules. Clinical and translational medicine 2022 (PMID 35184398)
Tissue: Lung
Condition: Lung Adenocarcinoma

Marker genes (3):
- KLRG1 (killer cell lectin like receptor G1): experiment (PMID 35184398)
- EOMES (eomesodermin): experiment (PMID 35184398)
- GZMK (granzyme K): experiment (PMID 35184398)
